Restrictive behavior
Homo sapiens, Enrichr library DisGeNET

Set type: genes associated with a disease
Resource: https://www.disgenet.org

Genes (12):
- TREM2 (triggering receptor expressed on myeloid cells 2)
- TMEM106B (transmembrane protein 106B)
- GRN (granulin precursor)
- MAPT (microtubule associated protein tau)
- NLGN4X (neuroligin 4 X-linked)
- C9orf72 (C9orf72-SMCR8 complex subunit)
- APOE (apolipoprotein E)
- SQSTM1 (sequestosome 1)
- PSEN1 (presenilin 1)
- SNRPN (small nuclear ribonucleoprotein polypeptide N)
- VCP (valosin containing protein)
- CHMP2B (charged multivesicular body protein 2B)
